# CAROTID PLAQUE BURDEN

Organism: Homo sapiens
Source: Enrichr library GWAS Catalog 2025
Set type: genes mapped to variants associated with a trait
Resource: https://www.ebi.ac.uk/gwas

Genes (32):
- ANTXR2 (ANTXR cell adhesion molecule 2)
- FABP7 (fatty acid binding protein 7)
- KCNH8 (potassium voltage-gated channel subfamily H member 8)
- SERBP1 (SERPINE1 mRNA binding protein 1)
- GEM (GTP binding protein overexpressed in skeletal muscle)
- SNRPN (small nuclear ribonucleoprotein polypeptide N)
- CCL26 (C-C motif chemokine ligand 26)
- ABI3BP (ABI family member 3 binding protein)
- TNFSF10 (TNF superfamily member 10)
- CDKN2B (cyclin dependent kinase inhibitor 2B)
- LARGE1 (LARGE xylosyl- and glucuronyltransferase 1)
- POU2AF2 (POU class 2 homeobox associating factor 2)
- PTPRN2 (protein tyrosine phosphatase receptor type N2)
- PRKD1 (protein kinase D1)
- HMGB1 (high mobility group box 1)
- SPIRE1 (spire type actin nucleation factor 1)
- KCNQ5 (potassium voltage-gated channel subfamily Q member 5)
- ATRNL1 (attractin like 1)
- OAZ3 (ornithine decarboxylase antizyme 3)
- SYNM (synemin)
- SFXN2 (sideroflexin 2)
- WBP1L (WW domain binding protein 1 like)
- AJAP1 (adherens junctions associated protein 1)
- ZNF385D (zinc finger protein 385D)
- NUB1 (negative regulator of ubiquitin like proteins 1)
- FAT1 (FAT atypical cadherin 1)
- COL25A1 (collagen type XXV alpha 1 chain)
- TSPAN11 (tetraspanin 11)
- CD80 (CD80 molecule)
- TGFBR3 (transforming growth factor beta receptor 3)
- ROBO1 (roundabout guidance receptor 1)
- MRPL37 (mitochondrial ribosomal protein L37)
